Vulpes zerda: curated Gene Ontology annotations
Source: UniProt-GOA
Evidence codes: ISS sequence or structural similarity

mitochondrial inner membrane (cellular component, GO:0005743)
- MT-CO2 (Cytochrome c oxidase subunit 2): located in, ISS

respiratory chain complex IV (cellular component, GO:0045277)
- MT-CO2: part of, ISS

cytochrome-c oxidase activity (molecular function, GO:0004129)
- MT-CO2: enables, ISS; contributes to, ISS
